Organism: Schizosaccharomyces pombe
Source: PomBase single-locus phenotype annotations

Genes whose perturbation gives this phenotype (2):
- cid14 (TRAMP complex poly(A) polymerase subunit Cid14): cid14delta (deletion, transcript expression level) PMID:25989903
- red1 (protein Red1): red1-E32R (amino_acid_mutation, Not assayed or wild type, transcript expression level) PMID:36002457

Phenotype: normal CUT RNA level
A cell phenotype observed in the vegetative growth phase of the life cycle in which the amount of transcribed  cryptic unstable trancripts (CUTs) measured in a cell is  normal  (i.e. indistinguishable from wild type).  Total CUT RNA or a CUT transcribed from a specific locus may be affected.
Identifier: FYPO:0008152
Parent terms: is a normal RNA level during vegetative growth
